# CDC31

Organism: Saccharomyces cerevisiae
Source: YeastEnrichr library PPI Hubs BioGRID 2018
Set type: interaction partners of the named gene

Genes (54):
CMR1 MLP2 RPT1 NAB2 MPT5 GIS2 KIC1 RAD4 CCR4 VPS13 ASF1 SWE1 MPS1 CMK1 ADA2 HHF1 SFI1 RPT4 CDC14 HOS3 SAM1 BMH2 SPC42 MSG5 ILV1
SEM1 PTK2 HEM13 SAC3 MLP1 NPY1 TAF6 HHF2 SUS1 TCO89 DHH1 THP1 SPC110 PRE2 MPS3 RAD23 ESA1 LGE1 RPT6 NUP1 PSA1 SPC97 RPN12 STM1 AKL1
KAR1 HEM15 PUF3 NUP116
